Structure: lch5 cap attachment cell
Species: Drosophila melanogaster
Database: Alliance of Genome Resources curated wild-type expression
Description: A cell that anchors the scolopidial dendritic cap cells of abdominal lateral pentascolopidial chordotonal organ lch5 to the cuticle. There are two of these per chordotonal organ of this type.
Identifier: FBbt:00006020
Parent terms: is a sensory organ cell; part of abdominal lateral pentascolopidial chordotonal organ lch5

Genes expressed here (8):
- salm (spalt major): (embryonic stage, in situ reporter) PMID:11171397
- rho (rhomboid): (embryonic stage, in situ reporter) PMID:11171397
- tx (taxi): (third instar larval stage, in situ reporter) PMID:26794680; (second instar larval stage, in situ reporter) PMID:26794680; 1 more
- sr (stripe): (embryonic stage, in situ reporter) PMID:15296720; (embryonic stage 13, immunohistochemistry) PMID:15296720; 3 more
- CAP (CAP): (third instar larval stage, immunohistochemistry) PMID:23293294; (third instar larval stage, in situ reporter) PMID:23293294
- betaTub56D (beta-Tubulin at 56D): (embryonic stage 16, RNA in situ) PMID:15296720
- ato (atonal): (first instar larval stage, in situ reporter) PMID:15296720
- Ilk (Integrin linked kinase): (third instar larval stage, in situ reporter) PMID:26794680
